Organism: Homo sapiens
Source: miEAA, NPInter mature

microRNAs (6):
hsa-miR-576-3p, hsa-miR-3187-3p, hsa-miR-548s, hsa-miR-3126-3p, hsa-miR-122-3p, hsa-miR-139-3p

microRNA set: FXYD1
